H3K36me3 NT2-D1 hg19
Homo sapiens, Enrichr library ENCODE Histone Modifications 2015

Set type: genes marked by a histone modification in a cell type, from ChIP-seq
Resource: http://genome.ucsc.edu/ENCODE/downloads.html

Genes (1998):
AAAS, AAMP, AATF, ABCA7, ABCC5, ABHD16B, ACADS, ACAT2, ACD, ACRBP, ACRV1, ACTN1, ACTR3, ADAMTS13, ADAMTS20, ADAMTS9-AS2, ADAT1, ADAT3, ADCY3, ADCY7, ADHFE1, ADM, ADM5, ADNP, ADO,
ADORA1, ADPRHL1, ADSL, AEN, AGBL2, AGER, AGPAT4-IT1, AKAP8L, AKIRIN1, AKIRIN2-AS1, AKR1A1, AKR7A2P1, AKT3, ALAS1, ALDH16A1, ALKBH4, AMDHD2, AMH, AMIGO3, AMY2B, ANGPTL7, ANKMY1, ANKRD13D, ANKRD23, ANP32A-IT1,
ANXA2P1, AOC2, AP1G1, AP5B1, AP5Z1, APBA2, APOM, ARF4, ARF6, ARFRP1, ARHGAP1, ARHGAP35, ARHGDIA, ARIH1, ARL16, ARL6IP4, ARMCX6, ARRDC1-AS1, ASCC1, ASMT, ASMTL-AS1, ASNSD1, ASPHD1, ATF5, ATF6B,
ATP13A1, ATP2A1, ATP2B1, ATP5IF1, ATP5ME, ATP5MK, ATP6V1D, ATP6V1G1, ATP8B2, ATXN7L3, AURKAP1, B3GALT6, B3GNT8, BACH1, BAX, BBS1, BCL2L1, BCLAF1, BET1L, BEX1, BGLAP, BICDL3P, BICRA, BIN3, BIN3-IT1,
BIRC6, BLOC1S2, BLTP2, BMS1, BNIPL, BOLA3, BOLA3-DT, BRD1, BRD4, BRD9, BRF2, BRICD5, BRPF3, BSCL2, BSDC1, BTBD6, BTD, BZW1, C11orf24, C11orf42, C12orf57, C16orf95, C17orf107, C19orf33, C1orf226,
C20orf204, C22orf39, C22orf46P, C3orf18, C3orf62, C5orf24, C6orf163, C6orf62, C8orf58, CAD, CALM2, CALML4, CANX, CAPNS2, CAPRIN1, CAPS, CARD9, CASS4, CATSPERQ, CCDC24, CCDC25, CCDC51, CCNL2, CCT6A2P, CCT7,
CD24, CD27, CD37, CD68, CDC25A, CDC26, CDC6, CDCA8, CDH24, CDK10, CDK3, CDK5R1, CDK5RAP3, CEBPZ, CEMP1, CENPB, CENPI, CENPM, CENPO, CENPT, CEP128, CEP152, CEP20, CERK, CFAP126,
CFAP141, CFAP251, CFL2, CFLAR-AS1, CHAF1A, CHAF1B, CHCHD2, CHD4, CHEK1, CHERP, CHML, CHMP4A, CHRNA10, CHSY1, CHTF18, CHTF8, CHTOP, CIDEB, CIDECP1, CIMIP2B, CIT, CITED2, CKS2, CLASRP, CLCN6,
CLDN15, CLDN20, CLDN23, CLNS1A, CLPP, CLPTM1L, CLUHP3, CMTR2, CNBP, CNOT9, CNPPD1, COA3, COA4, COA6, COA7, COG8, COL18A1, COL18A1-AS1, COL20A1, COPG1, COPS7B, COQ4, COTL1, COX6A1, CPSF4,
CPZ, CREBBP, CRK, CROCCP2, CRYGS, CSKMT, CSTF2, CSTF2T, CTAGE7P, CTNNB1, CTRL, CTXN1, CUL3, CUL7, CUL9, CYB561D2, CYB5R1, CYB5R3, CYB5R5, CYCS, DAPK3, DCAF12L2, DCAF13, DCAF16, DCDC2B,
DCLRE1A, DCTN2, DDA1, DDAH2, DDI2, DDIT3, DDIT4, DDX21, DDX42, DDX52, DDX56, DELE1, DEMA1, DENND2A, DENND4C, DESI1, DFFA, DGCR11, DGCR8, DHCR7, DHODH, DHTKD1, DHX58, DHX9, DIAPH1,
DIS3, DKC1, DNAAF10, DNAJB5, DNAJB7, DNAJC11, DNAJC14, DNAJC9, DNAJC9-AS1, DNASE1, DNASE1L2, DND1, DNHD1, DNLZ, DOK3, DPH3P1, DPRXP4, DQX1, DRG1, DSTNP2, DTX2P1-UPK3BP1-PMS2P11, DTYMK, DUSP28, DYNLT4, DYRK1B,
E2F6, EAF1, EARS2, EBLN2, ECHDC3, ECI1, ECM1, ECT2, EDC4, EDF1, EEF1D, EFCAB12, EFNB2, EHMT1, EID3, EIF2B1, EIF2B2, EIF2S1, EIF2S3, EIF3A, EIF3B, EIF3G, EIF3I, EIF3J, EIF3K,
EIF3L, EIF4A1, EIF4B, EIF6, ELFN1, ELK1, ELMO3, ELMOD3, ELP5, EMC3, EMC4, EMC6, EME2, EMG1, ENO1-AS1, ENTREP3, EOGT, EP400P1, EPHA2, EPM2AIP1, EPN1, EPPK1, ERAL1, ERCC6L, ERCC6L2,
ERCC6L2-AS1, ERGIC3, ERP29, ETF1, EXOSC1, EXOSC6, FAM120A, FAM120AOS, FAM124B, FAM180B, FAM193A, FAM194C, FAM50B, FAM89B, FAM90A1, FANCD2, FASN, FASTK, FAU, FBH1, FBRS, FBXL14, FBXL19, FBXO22-AS1, FBXW4P1,
FCER1G, FDX2, FDXR, FEM1A, FERMT3, FGD5, FGF8, FIS1, FIZ1, FKBP11, FKBP9, FKBPL, FLJ13224, FLJ21408, FLJ23867, FLJ41484, FLJ42393, FLJ44635, FLNB, FLNC, FLT3LG, FLVCR1, FLVCR1-DT, FN1, FOXO3B,
FOXRED2, FSCN1, FTCD, FTH1, FTH1P3, FTL, FTO, FUNDC1, FUS, FYRD1, GABPB1-IT1, GABPB2, GADD45B, GADD45G, GADD45GIP1, GALNS, GATC, GCNA, GDI1, GEMIN5, GEMIN6, GEMIN8P4, GET4, GFM2, GFPT2,
GGA3, GHRL, GHRLOS, GIGYF1, GIPC1, GJC2, GLI2, GLIS2, GLYR1, GMIP, GNAS, GNB3, GNPDA1, GNPTG, GNRH1, GOLGA7, GOLT1B, GOT2, GP1BA, GPATCH3, GPN2, GPR146, GPR161, GPR173, GPR21,
GPS2, GPT, GPX1, GRIK5, GRK6, GRWD1, GSDMB, GTF2H3, GTF2I, GTF3C1, GUCY2C, H2BC12, H2BC17, H3-3B, HACL1, HAL, HASPIN, HAT1, HAUS8, HAX1, HBEGF, HCFC1R1, HCG25, HCLS1, HDAC6,
HDHD3, HDLBP, HERC2P9, HGS, HIF1AN, HIGD1B, HIRIP3, HK2, HMCES, HNRNPA0, HNRNPA3, HNRNPC, HNRNPU, HNRNPUL1, HNRNPUL2, HNRNPUL2-BSCL2, HOOK2, HPDL, HPS4, HPS6, HSD17B10, HSD3B7, HSF5, HSH2D, HSP90AB4P,
HTR2C, HUS1B, HYAL2, HYPK, IAH1, IARS1, IBA57, ICAM4, ID1, ID2, ID3, IDH3B, IDH3G, IDI2, IER3, IFFO1, IFITM10, IFT54, IFT74, IGSF6, IGSF9B, IKBKG, IL18BP, ILF3, IMPDH2,
INE1, INO80B, INO80B-WBP1, INO80E, INPP5E, INTS15, INTS7, IPO4, IQCK, IQCN, IRF7, IRF9, ISG20L2, ITGA10, ITGAE, ITGB1, ITGB1BP2, ITPRIP, JAGN1, JMJD8, JOSD1, JTB, JUND, KANSL2, KARS1,
KAT14, KAT7, KCNJ13, KCNJ14, KCNV2, KHDC4, KIAA1671, KIF16B, KIF20B, KIF22, KIF23, KIF5B, KLC4, KLHDC4, KLHL17, KLHL42, KPTN, KRABD2, KRI1, KRT10, KRT10-AS1, KRT19, KRTCAP3, KTI12, L1CAM,
LAG3, LARP4B, LAT, LCAT, LCOR, LDHA, LDHAL6B, LEAP2, LEMD2, LENEP, LHB, LHX3, LIMD1, LIME1, LIN28A, LINC00102, LINC00294, LINC00312, LINC00470, LINC00515, LINC00612, LINC00852, LINC01547, LINC02210, LINC03124,
LMCD1, LMNA, LMNB1, LOC100128071, LOC100128191, LOC100128361, LOC100128573, LOC100128788, LOC100129034, LOC100129046, LOC100129387, LOC100129518, LOC100129617, LOC100129931, LOC100130197, LOC100130357, LOC100130452, LOC100130522, LOC100130673, LOC100130705, LOC100131089, LOC100131094, LOC100131096, LOC100131193, LOC100132724,
LOC100132891, LOC100134713, LOC100189589, LOC100192204, LOC100216546, LOC100268168, LOC100271702, LOC100271836, LOC100286844, LOC100287616, LOC100288123, LOC100288428, LOC100288637, LOC100329109, LOC100335030, LOC100505624, LOC100505658, LOC100505676, LOC100505681, LOC100505815, LOC100506033, LOC100506124, LOC100506134, LOC100506314, LOC100506321,
LOC100506451, LOC100506469, LOC100506472, LOC100506548, LOC100507117, LOC100507156, LOC100507246, LOC100507300, LOC100507331, LOC100507346, LOC100507351, LOC100507424, LOC100507433, LOC100507577, LOC100527964, LOC100652768, LOC100653515, LOC144438, LOC144571, LOC145783, LOC148696, LOC221442, LOC254100, LOC283624, LOC284009,
LOC339803, LOC401320, LOC401588, LOC441455, LOC493754, LOC641367, LOC644248, LOC644961, LOC645212, LOC646471, LOC646862, LOC647946, LOC653712, LOC654433, LOC727896, LOC728024, LOC728537, LOC728643, LOC729603, LOC729799, LOC90784, LOC90834, LPAR2, LPIN2, LRFN4,
LRP8, LRRC59, LRRC73, LRRFIP1, LRRN4CL, LRWD1, LSMEM1, LSMEM2, LSS, LTB4R, LTB4R2, LTK, LYAR, LYG1, LYL1, LYSMD1, MACF1, MAK16, MAMDC4, MANF, MARVELD2, MATR3, MAZ, MBD3, MCCD1,
MCM3AP, MCM4, MCM9, MCRIP1, MCTS2, MDP1, MED12, MELK, METTL21A, METTL6, METTL8, MFAP4, MFSD11, MGAT2, MGAT5, MGC16025, MGC16142, MGC16275, MIA, MIA-RAB4B, MID1IP1, MIR101-1, MIR101-2, MIR103A1, MIR103A2,
MIR103B1, MIR103B2, MIR106A, MIR106B, MIR107, MIR1178, MIR1180, MIR1182, MIR1204, MIR1205, MIR1206, MIR1207, MIR1225, MIR1226, MIR1227, MIR1228, MIR1229, MIR1231, MIR1234, MIR1236, MIR1237, MIR1238, MIR1244-1, MIR1248, MIR1249,
MIR125A, MIR1260B, MIR1262, MIR1272, MIR1278, MIR1282, MIR1287, MIR1291, MIR1307, MIR130A, MIR130B, MIR135A1, MIR138-1, MIR140, MIR143, MIR144, MIR145, MIR1469, MIR148A, MIR155HG, MIR15B, MIR16-2, MIR186, MIR18B, MIR1908,
MIR1909, MIR190A, MIR1910, MIR1914, MIR194-1, MIR195, MIR196A1, MIR1976, MIR19B2, MIR205, MIR20B, MIR21, MIR2116, MIR215, MIR22, MIR221, MIR2276, MIR2278, MIR2355, MIR23A, MIR23AHG, MIR23B, MIR24-1, MIR24-2, MIR2467,
MIR25, MIR26A1, MIR26A2, MIR26B, MIR27A, MIR27B, MIR296, MIR298, MIR29B2, MIR301A, MIR301B, MIR302A, MIR302B, MIR302C, MIR302D, MIR3074, MIR30C1, MIR3122, MIR3126, MIR3127, MIR3128, MIR3132, MIR3136, MIR3153, MIR3155A,
MIR3155B, MIR3158-1, MIR3158-2, MIR3162, MIR3175, MIR3177, MIR3178, MIR3187, MIR3192, MIR3193, MIR3198-2, MIR3199-1, MIR320D1, MIR324, MIR326, MIR328, MIR331, MIR335, MIR339, MIR33A, MIR33B, MIR34A, MIR3609, MIR3614, MIR3618,
MIR3620, MIR363, MIR3651, MIR3653, MIR3654, MIR3658, MIR365B, MIR3661, MIR3662, MIR367, MIR3671, MIR3679, MIR3685, MIR374A, MIR374B, MIR374C, MIR3909, MIR3916, MIR3918, MIR3926-1, MIR3926-2, MIR3939, MIR3941, MIR421, MIR4256,
MIR4257, MIR4258, MIR4296, MIR4304, MIR4305, MIR4312, MIR4316, MIR4324, MIR4326, MIR4426, MIR4440, MIR4467, MIR4484, MIR4489, MIR4498, MIR4517, MIR451A, MIR451B, MIR452, MIR4531, MIR4633, MIR4635, MIR4639, MIR4642, MIR4644,
MIR4646, MIR4648, MIR4649, MIR4653, MIR4655, MIR4657, MIR4658, MIR4659A, MIR4659B, MIR4664, MIR4667, MIR4668, MIR4673, MIR4683, MIR4685, MIR4688, MIR4690, MIR4691, MIR4695, MIR4697, MIR4700, MIR4701, MIR4706, MIR4712, MIR4720,
MIR4721, MIR4722, MIR4723, MIR4725, MIR4728, MIR4730, MIR4731, MIR4732, MIR4737, MIR4742, MIR4743, MIR4745, MIR4746, MIR4747, MIR4748, MIR4749, MIR4754, MIR4758, MIR4761, MIR4765, MIR4769, MIR4774, MIR4775, MIR4779, MIR4782,
MIR4784, MIR4797, MIR4800, MIR4804, MIR491, MIR497, MIR545, MIR548K, MIR553, MIR555, MIR558, MIR559, MIR567, MIR573, MIR589, MIR590, MIR593, MIR597, MIR600, MIR600HG, MIR604, MIR621, MIR623, MIR630, MIR631,
MIR634, MIR636, MIR637, MIR638, MIR639, MIR641, MIR645, MIR659, MIR661, MIR664A, MIR671, MIR675, MIR7-1, MIR711, MIR744, MIR761, MIR765, MIR769, MIR877, MIR922, MIR92A2, MIR92B, MIR93, MIR937, MIR938,
MIR939, MIR941-1, MIR941-2, MIR941-3, MIR941-4, MIR943, MIR98, MIR99B, MIRLET7A1, MIRLET7D, MIRLET7E, MIRLET7F1, MIRLET7F2, MIRLET7G, MIRLET7I, MLLT1, MLST8, MLX, MMP14, MOCS3, MORC2, MORC2-AS1, MPDU1, MPDZ, MPHOSPH9,
MROH8, MRPL12, MRPL14, MRPL2, MRPL24, MRPL28, MRPL37, MRPL41, MRPL43, MRPL49, MRPL51, MRPS16, MRPS18A, MRPS21, MRPS24, MRPS27, MRPS34, MRPS7, MSANTD3-TMEFF1, MSH2, MSH3, MSL2, MSMP, MSN, MT1E,
MT1X, MT2A, MTCL1, MTCL2, MTF1, MTHFR, MTRF1, MTRNR2L2, MUSTN1, MVP, MYG1, MYO19, MYSM1, N4BP2L2-IT2, NAA30, NAA60, NABP1, NACA, NANOG, NAPRT, NASP, NAT14, NBPF10, NBPF15, NCAPD2,
NCAPG, NCAPG2, NCKAP5L, NDN, NDOR1, NDST2, NDUFAF7, NDUFB7, NDUFB8, NDUFB9, NDUFC1, NELFB, NFYA, NFYC, NIP7, NLGN2, NLGN3, NLK, NME2, NME3, NMT1, NNAT, NOC2L, NOLC1, NOP58,
NOXRED1, NPFF, NPM3, NPPA-AS1, NPRL2, NR1H3, NR2C2AP, NRF1, NSA2, NSMCE1, NT5C3B, NUAK1, NUAK2, NUBP2, NUCKS1, NUDT13, NUDT21, NUFIP2, NUP210L, NUP54, NUP93, NUTF2, OAZ3, OC90, OCLM,
ODAD3, ODZ3, OGFOD1, OR13H1, OR3A2, ORC1, OVCA2, OXLD1, P2RY11, PAAF1, PABPN1, PACC1, PACS1, PAF1, PAFAH1B2, PAK6, PAPOLA, PAQR6, PAQR7, PARD6A, PARP6, PARVB, PAXX, PBLD, PCBP1,
PCBP2, PCDHB3, PCDHGA11, PCDHGC5, PCED1A, PCGF1, PCP2, PCYT2, PDCD11, PDE12, PDF, PDIA3P1, PDIA6, PDLIM2, PDLIM7, PEA15, PEDS1, PEDS1-UBE2V1, PEG3-AS1, PEX1, PFDN5, PGBD3, PGGT1B, PGLS, PGM3,
PHAF1, PHB2, PHF23, PHF3, PHF5A, PHLDA3, PHLPP2, PHRF1, PI15, PIBF1, PIGB, PIGO, PIGW, PIH1D1, PIK3C2A, PIK3CB, PIM1, PIR-FIGF, PISD, PITPNM2, PKM, PKMYT1, PLAC4, PLAGL2, PLEKHG4,
PLEKHJ1, PLEKHN1, PLIN3, PLPBP, PMCH, PMS2CL, PMS2P1, PNKD, PNKP, PNLDC1, PNPLA6, PNRC2, PODNL1, POFUT1, POLA1, POLR1A, POLR1C, POLR2C, POLR2G, POLR2H, POLR2I, POLR3A, POLR3H, PON2, POP7,
PPA2, PPCS, PPFIA4, PPHLN1, PPIA, PPIB, PPIEL, PPIH, PPIL1, PPIP5K2, PPM1F, PPP1CA, PPP1R16A, PPP1R27, PPP1R8, PPP2CA, PPP2R2D, PPP3CB, PPP6R3, PRAF2, PRAG1, PRCC, PRELID1, PRINS, PRKAR1B,
PRKCSH, PRKD3, PRKDC, PRMT7, PRO0611, PROCA1, PROSER3, PRPF31, PRPF38A, PRPF38B, PRPF4, PRPF8, PRR22, PRRC2B, PRSS53, PSMB3, PSMC3IP, PSMD11, PSMD12, PSMD6, PSME2, PSME3, PSPH, PSPN, PSRC1,
PTCD2, PTCD3, PTDSS1, PTGES3, PTK7, PTMA, PTP4A3, PTPN1, PTPN6, PTPRA, PTPRCAP, PTRHD1, PTTG1IP, PUM1, PUM2, PUS1, PWAR5, PWARSN, PWP2, PYGO2, PYROXD2, QARS, QNG1, QPCTL, QRFP,
QRICH2, RAB24, RAB41, RAB5C, RAB8A, RABGAP1, RABL6, RAD52, RAD54L2, RAI14, RANBP1, RANGAP1, RAPGEF1, RAVER1, RBM18, RBM42, RBM48, RBM5-AS1, RBM8A, RBMX, RC3H1, RCC1, RCCD1, RCE1, RDH5,
RECQL5, REEP3, RELA, REP15, RFC2, RFX5, RGS12, RHOA, RHOB, RILP, RIMOC1, RIN1, RIOX1, RIPK1, RIT1, RITA1, RNASEH2A, RNF113B, RNF126, RNF144A, RNF151, RNF208, RNF31, RNF4, RNF40,
RPA4, RPAP1, RPGRIP1L, RPL10, RPL10A, RPL11, RPL13AP20, RPL13AP6, RPL13P5, RPL23A, RPL23AP32, RPL23AP64, RPL26L1, RPL27, RPL29, RPL36A, RPL36A-HNRNPH2, RPL37A, RPL39L, RPL41, RPL6, RPL7L1, RPS15AP10, RPS2, RPS27,
RPS3, RPS5, RPS7, RPSA, RPSAP52, RPUSD1, RRH, RRM2, RRN3P1, RRP12, RRP36, RRP7BP, RRP9, RRS1, RSAD1, RSKR, RSL1D1, RTL5, RTN4, RUSC1, S100A13, S100A4, SAC3D1, SACK1E, SALL1,
SAMD4A, SAP25, SAP30BP, SBNO1, SCAMP1, SCAMP4, SCARNA1, SCARNA10, SCARNA11, SCARNA12, SCARNA13, SCARNA14, SCARNA15, SCARNA16, SCARNA18, SCARNA21, SCARNA22, SCARNA23, SCARNA27, SCARNA3, SCARNA4, SCARNA5, SCARNA7, SCARNA8, SCARNA9,
SCIMP, SCNM1, SCRIB, SDCBP2, SDF2, SDHAP3, SEBOX, SEC22C, SEC23IP, SEC24C, SELENOH, SEPHS2, SEPTIN10, SERINC4, SERPINE1, SERTAD4-AS1, SETD1B, SETX, SF3A2, SF3B2, SGSH, SGTA, SH3BGRL3, SIN3B, SINHCAF,
SIPA1L2, SIRT7, SLC25A22, SLC25A34, SLC25A5-AS1, SLC26A10P, SLC26A11, SLC2A14, SLC2A4RG, SLC30A1, SLC30A9, SLC35A2, SLC35B2, SLC35E1, SLC38A7, SLC6A16, SLC6A6, SLC7A5, SLC7A5P2, SLC7A6OS, SLFNL1, SLMAP, SLTM, SLX9, SMARCD1,
SMG5, SMIM5, SMPD4, SNAPC4, SNAPC5, SNAPIN, SNF8, SNHG14, SNHG28, SNHG3, SNHG32, SNHG4, SNHG9, SNORA1, SNORA10, SNORA11B, SNORA12, SNORA14B, SNORA16B, SNORA17A, SNORA17B, SNORA20, SNORA22, SNORA23, SNORA25,
SNORA27, SNORA28, SNORA29, SNORA2A, SNORA2B, SNORA2C, SNORA30, SNORA31, SNORA32, SNORA33, SNORA36A, SNORA36B, SNORA36C, SNORA37, SNORA38B, SNORA3A, SNORA3B, SNORA4, SNORA40, SNORA41, SNORA44, SNORA46, SNORA48, SNORA49, SNORA50A,
SNORA50C, SNORA52, SNORA53, SNORA54, SNORA55, SNORA56, SNORA57, SNORA58, SNORA5A, SNORA5C, SNORA6, SNORA60, SNORA61, SNORA62, SNORA63, SNORA64, SNORA65, SNORA68, SNORA69, SNORA70, SNORA70B, SNORA70D, SNORA70G, SNORA71A, SNORA71B,
SNORA71D, SNORA71E, SNORA72, SNORA74B, SNORA77, SNORA78, SNORA79, SNORA7B, SNORA80A, SNORA80B, SNORA80E, SNORA81, SNORA84, SNORD10, SNORD100, SNORD102, SNORD103A, SNORD103B, SNORD103C, SNORD104, SNORD105, SNORD105B, SNORD107, SNORD108, SNORD109B,
SNORD11, SNORD111, SNORD111B, SNORD116-22, SNORD116-23, SNORD116-24, SNORD116-25, SNORD116-26, SNORD116-27, SNORD116-28, SNORD116-29, SNORD116-8, SNORD117, SNORD11B, SNORD121A, SNORD121B, SNORD124, SNORD125, SNORD126, SNORD127, SNORD138, SNORD139, SNORD15A, SNORD15B, SNORD17,
SNORD18B, SNORD18C, SNORD19, SNORD19B, SNORD1A, SNORD1B, SNORD1C, SNORD21, SNORD22, SNORD23, SNORD24, SNORD27, SNORD28, SNORD29, SNORD30, SNORD31, SNORD32A, SNORD33, SNORD34, SNORD35A, SNORD35B, SNORD36A, SNORD36B, SNORD36C, SNORD37,
SNORD38A, SNORD38B, SNORD41, SNORD42A, SNORD42B, SNORD44, SNORD47, SNORD48, SNORD4A, SNORD4B, SNORD50A, SNORD50B, SNORD51, SNORD52, SNORD53, SNORD56, SNORD57, SNORD58A, SNORD58C, SNORD59B, SNORD6, SNORD60, SNORD61, SNORD62A, SNORD62B,
SNORD63, SNORD64, SNORD65, SNORD67, SNORD69, SNORD7, SNORD70, SNORD71, SNORD73A, SNORD75, SNORD76, SNORD77, SNORD78, SNORD79, SNORD8, SNORD80, SNORD81, SNORD83A, SNORD86, SNORD87, SNORD88A, SNORD88B, SNORD88C, SNORD89, SNORD9,
SNORD90, SNORD91A, SNORD91B, SNORD92, SNORD94, SNORD97, SNORD98, SNORD99, SNRNP27, SNRNP40, SNRPA, SNRPD1, SNX33, SOCS1, SOD2, SOWAHC, SPACA4, SPACA6, SPARC, SPATA25, SPATA46, SPHAR, SPMIP6, SPOUT1, SPP1,
SPRYD4, SPTBN2, SRCAP, SREK1IP1, SRP14, SRP9, SRRD, SRRM2, SRRM5, SRRT, SRSF2, SRSF3, SS18L2, SSR2, ST20-AS1, STEEP1, STIP1, STON2, STX4, STX5, SUMO1P3, SUMO4, SUPT4H1, SUPT6H, SYCE1L,
SYCP3, SYF2, SYNCRIP, TADA1, TAF15, TAF2, TAF9B, TANC2, TAOK2, TARDBP, TAS2R13, TAS2R3, TAS2R4, TAS2R5, TATDN1, TAX1BP3, TBP, TCF12, TCTA, TDG, TECR, TEKTIP1, TERB1, TET3, THAP9,
THOC5, THOC6, THRAP3, TIAM2, TIGD2, TIGD3, TIGD5, TIMCC, TIMM10, TIMM13, TIMM17B, TIMM29, TIMM44, TINF2, TIPE2, TKT, TM7SF2, TM9SF1, TM9SF3, TMA7, TMED1, TMED2, TMED4, TMEM116, TMEM120A,
TMEM141, TMEM150A, TMEM179B, TMEM185B, TMEM198B, TMEM200C, TMEM203, TMEM214, TMEM223, TMEM234, TMEM240, TMEM248, TMEM33, TMEM79, TMEM81, TMEM86B, TMEM9, TMOD4, TMSB10, TMSB4X, TMUB2, TNFAIP2, TNFAIP8L2-SCNM1, TNFRSF25, TNFRSF6B,
TOB2, TOMM22, TOR1B, TRAF4, TRAK1, TRAPPC12, TRAPPC2L, TREX1, TRIAP1, TRIM13, TRIM65, TRIML2, TRIP13, TRIP6, TRIT1, TRMT1, TRMT112, TRNT1, TROAP, TRPV1, TRUB2, TSPAN2, TSR2, TSR3, TSSC4,
TSSK2, TSSK3, TSSK4, TTC3P1, TTF2, TTI1, TTK, TTLL4, TUBA1C, TUBB2A, TUBB2B, TUG1, TULP4, TUSC2, TUT1, TWNK, TXN2, TXNRD3, TYRO3P, UBB, UBC, UBE2C, UBE2J2, UBFD1, UBL4A,
UCKL1-AS1, UCN2, UPF1, UQCRBP1, URB1, URB1-DT, USE1, USO1, USP27X, USP38, USP40, USP54, USP7, UTP14A, UTP14C, UTP18, UTP20, UTP4, UTRN, VAMP2, VCL, VCP, VCPKMT, VHL, VPS16,
VPS28, VPS35L, VPS51, WDR24, WDR26, WDR37, WDR4, WDR5, WDR73, WDR82, WDR83OS, WDR90, WDR97, WRAP53, WTAP, XRCC2, XRCC6, XTBD1, YBEY, YDJC, YIPF1, YIPF2, YIPF3, YJEFN3, YWHAE,
YWHAG, YWHAH-AS1, YY1, YY2, ZBED10P, ZBED6, ZBTB11, ZBTB20-AS1, ZBTB3, ZBTB49, ZC2HC1B, ZC3H10, ZCCHC14, ZCRB1, ZDHHC16, ZDHHC17, ZFAND2B, ZFP36, ZGLP1, ZIC3, ZIK1, ZMAT2, ZMIZ2, ZMYND12, ZNF117,
ZNF134, ZNF137P, ZNF205-AS1, ZNF24, ZNF263, ZNF283, ZNF320, ZNF326, ZNF407, ZNF408, ZNF416, ZNF418, ZNF423, ZNF439, ZNF460, ZNF470, ZNF513, ZNF528, ZNF540, ZNF550, ZNF558, ZNF559, ZNF559-ZNF177, ZNF567, ZNF578,
ZNF595, ZNF597, ZNF606, ZNF608, ZNF609, ZNF653, ZNF654, ZNF655, ZNF663P, ZNF674, ZNF676, ZNF708, ZNF713, ZNF718, ZNF771, ZNF865, ZNF875, ZNHIT2, ZNRD2, ZRANB1, ZSCAN12P1, ZSCAN16, ZSCAN29
